gga-miR-26a-5p
Gallus gallus, miRDB v6.0

Method: targets predicted by MirTarget, scored from 50 to 100; a score above 80 is most likely real

Predicted targets, score 80 to 90 (188):
EIF4G2, DDI2, AP1S2, TOB1, ADAM23, SBNO1, MSANTD1, MFSD8, ZDHHC23, PPP4R1, GGA3, TFDP1, KIF2A, STRADA, ERAP1, GTF2A1, CDK2AP1, KIAA0319L, KLF4, PDCD10, BBX, HDHD5L, ERO1B, B4GALNT3, SLC5A1,
CPED1, GLOD5, AURKB, SLC24A4, BGN, PLEKHH1, LOXL2, G3BP2, ZFHX4, CHMP7, UFSP2, TSPAN7, RWDD3, KCNK5, VSTM2A, SIRT6, CACNA1C, CDKN2AIP, ADM, RGS4, SSFA2, POLR3G, ARL4A, TDG, DDX17,
CRLF3, FAM171A1, NSUN3, GSN, DCUN1D3, PAWR, SLC22A15, TRMU, KIAA2013, PSAT1, GSK3A, SEC24A, TXLNG, PIK3R3, SPPL2C, PAK6, CD164, CNTN3, PPP1R42, SMAD1, ST6GAL2, DAB2, KCNN2, PRELID3B, THSD7A,
PRDX1, EVX2, DDX60, BCL11A, FGD3, RGS1, ATXN3, RNF6, ANKRD13A, C20H20ORF24, RBM24, SLC4A4, SEMA6D, KBTBD8, PECAM1, NAP1L4, PPIG, CRCP, CPT2, SOX5, TPPP, KMT5A, PLCXD2, DHCR7, GLRB,
LIG4, MIER3, PPP1R3D, ETF1, PTP4A1, SYCP3, DYNLT3, HESX1, PECR, FSTL1, KCNJ2, TOP1, YPEL1, CISH, MTX2, REEP3, DGKH, SLC12A8, RELCH, EZH2, BCR, PHRF1, PEDS1, HOXA5, TRAK1,
UBE2E2, RBM46, ADAM9, AGRN, SIRAL1, CLDN5, TMCC1, CCDC186, HMBS, SRGAP1, GPCPD1, FRMD4B, ZFC3H1, CSNK2A1, ABHD18, ELAVL2, MAEA, H4C35, CDK6, PIM3, PSMG1, IFNAR1, ITGB8, CEP97, CILP,
TMEM41B, IFIH1, CDADC1, PAG1, NAA15, EIF3A, PLOD1, NEK6, SLC2A13, LMTK2, MDN1, TBL1XR1, USP9, PLXNA2, DAPK1, KCNS1, NHS, GDPD4, NUDT7, ALDH5A1, SLC38A6, NDC80, PHF6, TMC7, SSX2IP,
CCDC59, GFOD2, UBN2, MMP16, STYX, STAR, EDARADD, ADAMTS6, TDO2, RBSN, ADAMTS19, PAN3, PCNX1

Predicted targets, score 90 to 100 (149):
ACBD5 ACSL3 ADAM17 ALG12 ANKS1A ANKS1B AP1AR AP2A2 ARHGAP21 ATAD2B BIN1 CACFD1 CAMSAP1 CARMIL1 CCNJL CDK8 CDKN1C CEP170B CEP350 CEP43 CHFR CHIA2 CIPC COL19A1 COL1A2
COL22A1 COL5A1 CREBZF CSNK1D CTTNBP2NL DAB1 DFNB59 DLG5 DMRT3 DUSP5 E2F7 EAF2 EHD4 ENTPD4 ENTPD7 EPC1 EPC2 ETNK1 FAM222B FAM53A FBXO11 FBXO28 FBXO30 FBXO5 FHDC1
FREM2 GABRR2 GCLM GJA5 GNA13 GPSM1 GRIN2A GYG1 HEPHL1 HGF HOMER1 HOXA9 JAG1 KCNQ1 KDELR3 KPNA2 KPNA6 L3MBTL4 LARP1 LEF1 LMLN LOC420860 MAD2L1BP MAP2 MAP7
MAPK4 MARK1 MEIKIN MIEF1 MTDH NAB1 NABP1 NXNL2 OSBPL11 PAK2 PBLD PCDH9 PDK4 PELI2 PFKFB3 PHAF1 PHF20L1 PHF21A PIK3C2A PIM1 PLEKHG1 PLEKHM3 PLOD2 POM121C PPP3R1
PRKAA2 PRKCD RAB31 RASSF3 RBM20 RCOR1 RHBDL3 RPS6KA6 SEC16A SENP5 SLC12A2 SLC25A16 SLC30A7 SLC38A2 SLC45A4 SLC7A11 SNN SSH2 STK39 STRBP SULF1 TASOR TBC1D4 TET2 TMEM106B
TNFRSF19 TNRC6C TRIB2 TRPC3 TSLIG3A TSPAN17 TSTD1 TTC37 TTPAL UACA UBE4B UBR3 ULK1 ULK2 USP25 USP3 VAMP7 VGLL4 XKR6 ZBTB18 ZCCHC2 ZDHHC6 ZNF608 ZSWIM6

Transcript models since retired from RefSeq, score 80 or more (203):
XM_003641234, XM_003641349, XM_004935284, XM_004935286, XM_004935549, XM_004935581, XM_004937722, XM_004937723, XM_004937725, XM_004937731, XM_004938271, XM_004938282, XM_004939175, XM_004939894, XM_004939917, XM_004939933, XM_004939934, XM_004940366, XM_004940450, XM_004941408, XM_004942428, XM_004942430, XM_004942952, XM_004944731, XM_004946521,
XM_004946522, XM_004947452, XM_004949386, XM_004949695, XM_015275173, XM_015275648, XM_015276135, XM_015276136, XM_015276224, XM_015276225, XM_015276226, XM_015276775, XM_015276949, XM_015277828, XM_015277832, XM_015277833, XM_015278297, XM_015278513, XM_015278514, XM_015278515, XM_015278680, XM_015278701, XM_015278741, XM_015278744, XM_015278750,
XM_015278755, XM_015278762, XM_015278890, XM_015278953, XM_015279041, XM_015279318, XM_015279327, XM_015279419, XM_015279420, XM_015279801, XM_015279802, XM_015280344, XM_015280736, XM_015281327, XM_015281331, XM_015281364, XM_015281443, XM_015281729, XM_015281730, XM_015281731, XM_015281732, XM_015282854, XM_015283899, XM_015283900, XM_015283921,
XM_015284104, XM_015284265, XM_015284266, XM_015284267, XM_015284293, XM_015284294, XM_015284303, XM_015284697, XM_015284705, XM_015284710, XM_015284806, XM_015285817, XM_015286311, XM_015286315, XM_015286320, XM_015286329, XM_015286332, XM_015286338, XM_015286341, XM_015286441, XM_015286464, XM_015286473, XM_015286485, XM_015286498, XM_015286507,
XM_015286510, XM_015286547, XM_015286558, XM_015286578, XM_015286581, XM_015286584, XM_015286598, XM_015286607, XM_015286613, XM_015286614, XM_015286616, XM_015286630, XM_015286633, XM_015286643, XM_015286652, XM_015286657, XM_015286680, XM_015286718, XM_015288794, XM_015288799, XM_015288805, XM_015288813, XM_015288956, XM_015289318, XM_015289319,
XM_015289322, XM_015289323, XM_015289325, XM_015289327, XM_015289328, XM_015289329, XM_015289330, XM_015289331, XM_015289332, XM_015289333, XM_015289334, XM_015289339, XM_015289340, XM_015289342, XM_015289637, XM_015289788, XM_015289883, XM_015289957, XM_015289969, XM_015290375, XM_015290495, XM_015290496, XM_015290497, XM_015290688, XM_015290814,
XM_015290911, XM_015291688, XM_015291689, XM_015291691, XM_015291728, XM_015291907, XM_015291913, XM_015291937, XM_015291940, XM_015291941, XM_015291942, XM_015291943, XM_015291944, XM_015291945, XM_015291947, XM_015292252, XM_015292264, XM_015292963, XM_015292964, XM_015293057, XM_015293226, XM_015293227, XM_015293396, XM_015293915, XM_015294096,
XM_015294488, XM_015294492, XM_015294493, XM_015294823, XM_015295758, XM_015295759, XM_015295760, XM_015295865, XM_015295941, XM_015296103, XM_015296510, XM_015296735, XM_015297371, XM_015297746, XM_015297974, XM_015297976, XM_414420, XM_414903, XM_415687, XM_416018, XM_416330, XM_417842, XM_418864, XM_420402, XM_422021,
XM_422416, XM_423746, XM_424482
